microRNA set: PRR14L
Species: Homo sapiens
Database: miEAA, miRTarBase mature

microRNAs (99):
- hsa-miR-1-3p
- hsa-miR-103a-3p
- hsa-miR-106b-5p
- hsa-miR-107
- hsa-miR-1183
- hsa-miR-124-3p
- hsa-miR-1277-5p
- hsa-miR-1284
- hsa-miR-130b-5p
- hsa-miR-17-5p
- hsa-miR-182-3p
- hsa-miR-1914-5p
- hsa-miR-19a-3p
- hsa-miR-19a-5p
- hsa-miR-19b-1-5p
- hsa-miR-19b-2-5p
- hsa-miR-19b-3p
- hsa-miR-203a-3p
- hsa-miR-203b-3p
- hsa-miR-2052
- hsa-miR-2053
- hsa-miR-206
- hsa-miR-20a-5p
- hsa-miR-20b-5p
- hsa-miR-21-5p
- hsa-miR-214-3p
- hsa-miR-23b-3p
- hsa-miR-27a-3p
- hsa-miR-302b-5p
- hsa-miR-302c-5p
- hsa-miR-302d-5p
- hsa-miR-3124-5p
- hsa-miR-3125
- hsa-miR-3137
- hsa-miR-3138
- hsa-miR-3140-5p
- hsa-miR-3155a
- hsa-miR-3155b
- hsa-miR-3199
- hsa-miR-320a-3p
- hsa-miR-3619-5p
- hsa-miR-3714
- hsa-miR-377-5p
- hsa-miR-3910
- hsa-miR-3916
- hsa-miR-3942-5p
- hsa-miR-3974
- hsa-miR-410-3p
- hsa-miR-4268
- hsa-miR-4291
- hsa-miR-4469
- hsa-miR-4470
- hsa-miR-4643
- hsa-miR-4668-3p
- hsa-miR-4684-5p
- hsa-miR-4686
- hsa-miR-4703-5p
- hsa-miR-4751
- hsa-miR-4796-3p
- hsa-miR-484
- hsa-miR-500a-3p
- hsa-miR-5011-5p
- hsa-miR-505-5p
- hsa-miR-506-3p
- hsa-miR-510-5p
- hsa-miR-512-5p
- hsa-miR-519d-3p
- hsa-miR-520f-5p
- hsa-miR-545-5p
- hsa-miR-548az-5p
- hsa-miR-548n
- hsa-miR-548t-5p
- hsa-miR-5571-5p
- hsa-miR-5579-3p
- hsa-miR-569
- hsa-miR-5690
- hsa-miR-5692b
- hsa-miR-5692c
- hsa-miR-590-5p
- hsa-miR-591
- hsa-miR-606
- hsa-miR-6086
- hsa-miR-613
- hsa-miR-615-3p
- hsa-miR-633
- hsa-miR-655-5p
- hsa-miR-671-5p
- hsa-miR-6787-3p
- hsa-miR-6804-3p
- hsa-miR-6859-5p
- hsa-miR-7158-3p
- hsa-miR-761
- hsa-miR-8052
- hsa-miR-8055
- hsa-miR-877-5p
- hsa-miR-888-3p
- hsa-miR-922
- hsa-miR-92a-3p
- hsa-miR-93-5p
